Organism: Homo sapiens
Source: DSigDB
Evidence: approved drug, ChEMBL activity

Targets (1):
- NFE2L2 (NFE2 like bZIP transcription factor 2): Potency 51.7 nM; Potency 41.1 nM

Compound: Cortell
